cytoskeletal calyx
Homo sapiens, Harmonizome dataset COMPARTMENTS Text-mining Protein Localization Evidence Scores

A large cytoskeletal structure located at the posterior end of the perinuclear theca of a mammalian sperm head. The nucleus is tightly associated with the calyx, which contains calicin and basic cylicin proteins. (Gene Ontology, GO_0033150)

Set type: cellular component
Association: protein-cellular component associations from automated text-mining of biomedical literature
Measurement: association by text-mining

Genes (90):
- CCIN (calicin)
- CYLC1 (cylicin 1)
- KCNQ4 (potassium voltage-gated channel subfamily Q member 4)
- PPP1R12A (protein phosphatase 1 regulatory subunit 12A)
- CYLC2 (cylicin 2)
- COL26A1 (collagen type XXVI alpha 1 chain)
- CALB2 (calbindin 2)
- EPHB2 (EPH receptor B2)
- MKRN1 (makorin ring finger protein 1)
- LHX1 (LIM homeobox 1)
- CNTN5 (contactin 5)
- CHRM3 (cholinergic receptor muscarinic 3)
- HCN3 (hyperpolarization activated cyclic nucleotide gated potassium channel 3)
- PDXP (pyridoxal phosphatase)
- KCNK4 (potassium two pore domain channel subfamily K member 4)
- KCNQ5 (potassium voltage-gated channel subfamily Q member 5)
- ANAPC4 (anaphase promoting complex subunit 4)
- KCNK10 (potassium two pore domain channel subfamily K member 10)
- EPHB3 (EPH receptor B3)
- PAX8 (paired box 8)
- PVALB (parvalbumin)
- CRLF1 (cytokine receptor like factor 1)
- MKKS (MKKS centrosomal shuttling protein)
- WASF3 (WASP family member 3)
- MEGF6 (multiple EGF like domains 6)
- RAB3A (RAB3A, member RAS oncogene family)
- HNF1B (HNF1 homeobox B)
- SLC17A7 (solute carrier family 17 member 7)
- GRM2 (glutamate metabotropic receptor 2)
- DDX4 (DEAD-box helicase 4)
- NTRK2 (neurotrophic receptor tyrosine kinase 2)
- ATP8A1 (ATPase phospholipid transporting 8A1)
- SYP (synaptophysin)
- SIM1 (SIM bHLH transcription factor 1)
- CPSF4 (cleavage and polyadenylation specific factor 4)
- BSN (bassoon presynaptic cytomatrix protein)
- KCNK2 (potassium two pore domain channel subfamily K member 2)
- LEO1 (LEO1 component of Paf1/RNA polymerase II complex)
- ADAMTS1 (ADAM metallopeptidase with thrombospondin type 1 motif 1)
- CALB1 (calbindin 1)
- ITM2B (integral membrane protein 2B)
- ERG (ETS transcription factor ERG)
- SYN1 (synapsin I)
- OTOF (otoferlin)
- PPARGC1B (PPARG coactivator 1 beta)
- HCN4 (hyperpolarization activated cyclic nucleotide gated potassium channel 4)
- ABAT (4-aminobutyrate aminotransferase)
- PAX2 (paired box 2)
- ADCY9 (adenylate cyclase 9)
- HCN2 (hyperpolarization activated cyclic nucleotide gated potassium and sodium channel 2)
- ARG2 (arginase 2)
- TCF4 (transcription factor 4)
- HCN1 (hyperpolarization activated cyclic nucleotide gated potassium channel 1)
- SIK1 (salt inducible kinase 1)
- UNC13A (unc-13 homolog A)
- GRM4 (glutamate metabotropic receptor 4)
- EXOC7 (exocyst complex component 7)
- CHAT (choline O-acetyltransferase)
- NOS1 (nitric oxide synthase 1)
- SLC17A8 (solute carrier family 17 member 8)
- KRT5 (keratin 5)
- GLI3 (GLI family zinc finger 3)
- PDSS1 (decaprenyl diphosphate synthase subunit 1)
- EFNB2 (ephrin B2)
- GABBR1 (gamma-aminobutyric acid type B receptor subunit 1)
- ZNF135 (zinc finger protein 135)
- FBN2 (fibrillin 2)
- AMACR (alpha-methylacyl-CoA racemase)
- PNMA2 (PNMA family member 2)
- KCNA1 (potassium voltage-gated channel subfamily A member 1)
- GOT2 (glutamic-oxaloacetic transaminase 2)
- HSD11B2 (hydroxysteroid 11-beta dehydrogenase 2)
- NPS (neuropeptide S)
- PKD1P6 (polycystin 1, transient receptor potential channel interacting pseudogene 6)
- APBB1 (amyloid beta precursor protein binding family B member 1)
- AHSG (alpha 2-HS glycoprotein)
- LCN2 (lipocalin 2)
- SLC32A1 (solute carrier family 32 member 1)
- UGT1A7 (UDP glucuronosyltransferase family 1 member A7)
- UGT1A10 (UDP glucuronosyltransferase family 1 member A10)
- UGT1A4 (UDP glucuronosyltransferase family 1 member A4)
- UGT1A8 (UDP glucuronosyltransferase family 1 member A8)
- UGT1A5 (UDP glucuronosyltransferase family 1 member A5)
- KRT7 (keratin 7)
- UGT1A3 (UDP glucuronosyltransferase family 1 member A3)
- UGT1A9 (UDP glucuronosyltransferase family 1 member A9)
- CD27 (CD27 molecule)
- NTF4 (neurotrophin 4)
- DNM1 (dynamin 1)
- TH (tyrosine hydroxylase)
